Organism: Homo sapiens
Source: miEAA, NPInter mature

microRNAs (197):
hsa-miR-330-3p, hsa-miR-516b-3p, hsa-miR-374b-3p, hsa-miR-1248, hsa-miR-890, hsa-miR-3681-3p, hsa-miR-100-3p, hsa-miR-627-5p, hsa-miR-522-3p, hsa-miR-222-3p, hsa-miR-647, hsa-miR-3171, hsa-miR-4316, hsa-miR-425-3p, hsa-miR-30e-3p, hsa-miR-659-3p, hsa-miR-802, hsa-miR-299-3p, hsa-miR-644a, hsa-miR-1297, hsa-miR-424-3p, hsa-miR-148b-3p, hsa-miR-642a-5p, hsa-miR-520a-3p, hsa-miR-296-3p,
hsa-miR-551b-3p, hsa-miR-1184, hsa-miR-497-3p, hsa-miR-4318, hsa-miR-130a-3p, hsa-miR-194-5p, hsa-miR-28-3p, hsa-miR-3190-5p, hsa-miR-3176, hsa-miR-1284, hsa-miR-323a-3p, hsa-miR-4297, hsa-miR-30a-3p, hsa-miR-520f-3p, hsa-miR-302c-3p, hsa-miR-876-3p, hsa-miR-224-3p, hsa-miR-526b-3p, hsa-miR-216a-3p, hsa-miR-135a-5p, hsa-miR-616-3p, hsa-miR-4303, hsa-miR-181a-2-3p, hsa-miR-374a-3p, hsa-miR-338-3p,
hsa-miR-629-3p, hsa-miR-485-3p, hsa-miR-27a-3p, hsa-miR-411-3p, hsa-miR-221-3p, hsa-miR-519a-3p, hsa-miR-206, hsa-miR-671-3p, hsa-miR-135a-3p, hsa-miR-1-3p, hsa-miR-4251, hsa-miR-376a-3p, hsa-miR-4302, hsa-miR-152-3p, hsa-miR-4327, hsa-miR-4329, hsa-miR-3154, hsa-miR-539-5p, hsa-miR-1276, hsa-miR-656-3p, hsa-miR-204-5p, hsa-miR-613, hsa-miR-211-5p, hsa-miR-301b-3p, hsa-miR-615-3p,
hsa-miR-1226-3p, hsa-miR-662, hsa-miR-142-3p, hsa-miR-1257, hsa-miR-624-3p, hsa-miR-26a-2-3p, hsa-miR-500a-3p, hsa-miR-5590-3p, hsa-miR-3143, hsa-miR-513b-5p, hsa-miR-873-5p, hsa-miR-620, hsa-miR-126-3p, hsa-miR-329-3p, hsa-miR-519c-3p, hsa-miR-130b-3p, hsa-miR-519b-3p, hsa-miR-2052, hsa-miR-4311, hsa-miR-16-2-3p, hsa-miR-558, hsa-miR-454-3p, hsa-miR-1322, hsa-miR-200c-3p, hsa-miR-4295,
hsa-miR-3126-3p, hsa-miR-643, hsa-miR-183-3p, hsa-miR-27b-3p, hsa-miR-548p, hsa-miR-3130-3p, hsa-miR-3167, hsa-miR-548c-3p, hsa-miR-577, hsa-miR-198, hsa-miR-371a-3p, hsa-miR-525-3p, hsa-miR-759, hsa-miR-1269a, hsa-miR-593-3p, hsa-miR-1270, hsa-miR-1179, hsa-miR-448, hsa-miR-335-3p, hsa-miR-603, hsa-miR-133b, hsa-miR-432-3p, hsa-miR-376b-3p, hsa-miR-373-3p, hsa-miR-888-3p,
hsa-miR-891b, hsa-miR-381-3p, hsa-miR-200b-3p, hsa-miR-302b-3p, hsa-miR-223-3p, hsa-miR-564, hsa-miR-514a-3p, hsa-miR-3156-5p, hsa-miR-589-3p, hsa-miR-205-3p, hsa-miR-26b-3p, hsa-miR-493-3p, hsa-miR-190b-5p, hsa-miR-4291, hsa-miR-1252-5p, hsa-miR-331-3p, hsa-miR-128-3p, hsa-miR-4324, hsa-miR-1225-3p, hsa-miR-376c-3p, hsa-miR-431-3p, hsa-miR-301a-3p, hsa-miR-590-3p, hsa-miR-548o-3p, hsa-miR-190a-5p,
hsa-miR-300, hsa-miR-1290, hsa-miR-429, hsa-miR-3201, hsa-miR-487b-3p, hsa-miR-942-5p, hsa-miR-542-3p, hsa-miR-103b, hsa-miR-4322, hsa-miR-491-3p, hsa-miR-30d-3p, hsa-miR-337-3p, hsa-miR-573, hsa-miR-361-3p, hsa-miR-3120-3p, hsa-miR-4282, hsa-miR-4465, hsa-miR-1303, hsa-miR-1286, hsa-miR-148a-3p, hsa-miR-138-2-3p, hsa-miR-135b-3p, hsa-miR-569, hsa-miR-548m, hsa-miR-4325,
hsa-miR-193b-3p, hsa-miR-133a-3p, hsa-miR-139-3p, hsa-miR-379-3p, hsa-miR-545-3p, hsa-miR-1243, hsa-miR-4310, hsa-miR-4265, hsa-miR-1912-3p, hsa-miR-3152-3p, hsa-miR-488-3p, hsa-miR-3188, hsa-miR-2054, hsa-miR-708-3p, hsa-miR-3182, hsa-miR-4328, hsa-miR-648, hsa-miR-302d-3p, hsa-miR-664a-3p, hsa-miR-1246, hsa-miR-568, hsa-miR-595

microRNA set: SPTBN1
